Organism: Homo sapiens
Source: miEAA, GO Annotations indirect mature

microRNAs (236):
hsa-let-7a-2-3p, hsa-let-7b-5p, hsa-let-7e-5p, hsa-let-7g-3p, hsa-let-7g-5p, hsa-miR-100-5p, hsa-miR-106a-3p, hsa-miR-106a-5p, hsa-miR-106b-5p, hsa-miR-1179, hsa-miR-1183, hsa-miR-1200, hsa-miR-122-3p, hsa-miR-1236-3p, hsa-miR-1237-3p, hsa-miR-1247-3p, hsa-miR-1248, hsa-miR-1263, hsa-miR-1281, hsa-miR-129-5p, hsa-miR-1304-3p, hsa-miR-1307-3p, hsa-miR-130a-3p, hsa-miR-130b-3p, hsa-miR-1321,
hsa-miR-135b-3p, hsa-miR-140-3p, hsa-miR-141-5p, hsa-miR-142-3p, hsa-miR-143-5p, hsa-miR-148a-3p, hsa-miR-148b-3p, hsa-miR-149-3p, hsa-miR-150-5p, hsa-miR-153-3p, hsa-miR-15b-5p, hsa-miR-17-5p, hsa-miR-181b-5p, hsa-miR-181d-5p, hsa-miR-185-3p, hsa-miR-186-3p, hsa-miR-18a-3p, hsa-miR-18a-5p, hsa-miR-191-3p, hsa-miR-1911-3p, hsa-miR-1913, hsa-miR-193a-3p, hsa-miR-193b-3p, hsa-miR-1976, hsa-miR-200a-3p,
hsa-miR-205-5p, hsa-miR-20a-5p, hsa-miR-20b-5p, hsa-miR-21-5p, hsa-miR-212-5p, hsa-miR-218-5p, hsa-miR-219a-1-3p, hsa-miR-22-3p, hsa-miR-2276-5p, hsa-miR-26b-5p, hsa-miR-28-5p, hsa-miR-301a-3p, hsa-miR-301b-3p, hsa-miR-302a-3p, hsa-miR-302b-3p, hsa-miR-302b-5p, hsa-miR-302c-3p, hsa-miR-302d-3p, hsa-miR-302d-5p, hsa-miR-302e, hsa-miR-3139, hsa-miR-3152-3p, hsa-miR-3174, hsa-miR-3177-5p, hsa-miR-320a-3p,
hsa-miR-324-3p, hsa-miR-328-3p, hsa-miR-330-3p, hsa-miR-34a-5p, hsa-miR-3663-5p, hsa-miR-3666, hsa-miR-3677-5p, hsa-miR-3680-3p, hsa-miR-3688-5p, hsa-miR-372-3p, hsa-miR-373-3p, hsa-miR-374c-3p, hsa-miR-375-3p, hsa-miR-4252, hsa-miR-4270, hsa-miR-4275, hsa-miR-4278, hsa-miR-4284, hsa-miR-4295, hsa-miR-4324, hsa-miR-4424, hsa-miR-4433b-3p, hsa-miR-4436a, hsa-miR-4441, hsa-miR-4460,
hsa-miR-4473, hsa-miR-4485-5p, hsa-miR-4487, hsa-miR-4509, hsa-miR-450b-5p, hsa-miR-452-3p, hsa-miR-454-3p, hsa-miR-4638-5p, hsa-miR-4645-5p, hsa-miR-4668-5p, hsa-miR-4671-3p, hsa-miR-4673, hsa-miR-4675, hsa-miR-4682, hsa-miR-4691-5p, hsa-miR-4699-3p, hsa-miR-4707-3p, hsa-miR-4716-3p, hsa-miR-4722-3p, hsa-miR-4723-5p, hsa-miR-4727-3p, hsa-miR-4728-5p, hsa-miR-4731-5p, hsa-miR-4733-3p, hsa-miR-4739,
hsa-miR-4741, hsa-miR-4742-5p, hsa-miR-4744, hsa-miR-4756-5p, hsa-miR-4757-5p, hsa-miR-4772-3p, hsa-miR-4778-3p, hsa-miR-4793-5p, hsa-miR-4798-5p, hsa-miR-5000-3p, hsa-miR-5004-5p, hsa-miR-507, hsa-miR-5089-5p, hsa-miR-512-3p, hsa-miR-5193, hsa-miR-5196-3p, hsa-miR-519d-3p, hsa-miR-520a-3p, hsa-miR-520b-3p, hsa-miR-520c-3p, hsa-miR-520d-3p, hsa-miR-520e-3p, hsa-miR-520g-3p, hsa-miR-520h, hsa-miR-526b-3p,
hsa-miR-544b, hsa-miR-548a-3p, hsa-miR-548ae-3p, hsa-miR-548ah-3p, hsa-miR-548aj-3p, hsa-miR-548am-3p, hsa-miR-548aq-3p, hsa-miR-548ar-3p, hsa-miR-548av-3p, hsa-miR-548az-3p, hsa-miR-548e-3p, hsa-miR-548f-3p, hsa-miR-548j-3p, hsa-miR-548u, hsa-miR-548x-3p, hsa-miR-557, hsa-miR-5589-5p, hsa-miR-5698, hsa-miR-571, hsa-miR-574-5p, hsa-miR-595, hsa-miR-6072, hsa-miR-615-5p, hsa-miR-619-5p, hsa-miR-642a-3p,
hsa-miR-642b-3p, hsa-miR-648, hsa-miR-6499-3p, hsa-miR-6506-5p, hsa-miR-6515-3p, hsa-miR-652-3p, hsa-miR-660-3p, hsa-miR-670-3p, hsa-miR-6727-3p, hsa-miR-6732-5p, hsa-miR-6741-3p, hsa-miR-6744-3p, hsa-miR-6747-3p, hsa-miR-6749-3p, hsa-miR-6753-5p, hsa-miR-6754-5p, hsa-miR-6764-3p, hsa-miR-6778-3p, hsa-miR-6785-5p, hsa-miR-6790-3p, hsa-miR-6791-3p, hsa-miR-6792-3p, hsa-miR-6794-5p, hsa-miR-6795-3p, hsa-miR-6798-5p,
hsa-miR-6805-5p, hsa-miR-6807-5p, hsa-miR-6809-5p, hsa-miR-6821-3p, hsa-miR-6824-3p, hsa-miR-6825-5p, hsa-miR-6826-3p, hsa-miR-6829-3p, hsa-miR-6846-5p, hsa-miR-6848-5p, hsa-miR-6867-5p, hsa-miR-6868-3p, hsa-miR-6869-5p, hsa-miR-6870-3p, hsa-miR-6870-5p, hsa-miR-6878-3p, hsa-miR-6881-3p, hsa-miR-6883-5p, hsa-miR-6887-3p, hsa-miR-6890-3p, hsa-miR-6891-3p, hsa-miR-708-5p, hsa-miR-7106-5p, hsa-miR-7111-5p, hsa-miR-7152-3p,
hsa-miR-7154-3p, hsa-miR-7161-5p, hsa-miR-765, hsa-miR-7974, hsa-miR-8084, hsa-miR-877-3p, hsa-miR-877-5p, hsa-miR-891a-3p, hsa-miR-891b, hsa-miR-92a-3p, hsa-miR-93-5p

microRNA set: negative regulation of RNA polymerase II transcription preinitiation complex assembly (GO:0017055)
